# mmu-miR-140

Organism: Mus musculus
Source: miRecords validated targets

Validated targets (4):
- Cxcl12 (C-X-C motif chemokine ligand 12): PMID 18945805
- Dnpep (aspartyl aminopeptidase): PMID 21576357
- Smad3 (SMAD family member 3): PMID 20071455
- Sp1 (trans-acting transcription factor 1): PMID 21872590
